Congenital muscular dystrophy, Fukuyama type ORPHA:272
Homo sapiens, Enrichr library Orphanet Augmented 2021

Set type: genes associated with a disease
Resource: http://www.orphadata.org/

Genes (101):
ABCE1 ACACA ANKIB1 ARL6 ASCC3 ATP13A3 BAZ1B BBS10 BBS7 BPNT2 C5orf24 CAMSAP2 CAND1 CANX CAPRIN1 CKAP5 CLOCK CLTC CSE1L DNM1L DPY19L4 ECPAS ELP1 EMC1 EPRS1
EXOC5 EXTL2 FIGNL1 FKTN GEMIN5 GSTCD GTF3C3 GTF3C4 GUF1 HACD3 HEATR1 HECTD1 HS2ST1 IARS1 IARS2 IBTK ICE1 IDE INTS2 IPO5 IPO7 IPO9 KCTD3 KTN1 LANCL1
LARP4 LARS1 LMAN1 LRPPRC LRRC58 MBTPS2 MIB1 MTREX NAA15 NCBP1 NUCKS1 NUP205 PALS1 PANK3 PIK3C2A PRKCI PRKDC PTPDC1 PTPN11 QSER1 RAB23 RAD54B RPE RPRD1A SACS
SELENOI SKIC3 SLC30A9 SMAD5 SMARCAD1 SMC2 SPIN1 TASOR2 TCAF1 TMEM237 TMEM245 TMTC3 TNPO1 TOMM70 TRMT5 TRUB1 UBE3C UBFD1 UTP20 WDR36 XPO1 XPOT ZBED8 ZBTB41 ZMYM4
ZZZ3
